# negative regulation of synaptic vesicle exocytosis

Organism: Homo sapiens
Source: Gene Ontology annotations
Aspect: biological process
Evidence codes: IBA biological aspect of ancestor; IEA electronic annotation; ISS sequence or structural similarity

Any process that stops, prevents or reduces the frequency, rate or extent of synaptic vesicle exocytosis.

Genes annotated directly (5):
- RAP1BL (RAP1B like (pseudogene)): involved in, IBA
- RAP1A (RAP1A, member of RAS oncogene family): involved in, IBA
- SYT4 (synaptotagmin 4): involved in, IEA
- FMR1 (fragile X messenger ribonucleoprotein 1): involved in, ISS
- RAP1B (RAP1B, member of RAS oncogene family): involved in, IBA

Further genes annotated to more specific terms (1):
CDK5

Identifier: GO:2000301
Parent terms: is a negative regulation of regulated secretory pathway; is a regulation of synaptic vesicle exocytosis
Regulates: negatively regulates synaptic vesicle exocytosis
Child terms with annotated genes: negative regulation of calcium ion-dependent exocytosis of neurotransmitter (1)
